Organism: Homo sapiens
Source: Enrichr library Allen Brain Atlas 10x scRNA 2021
Set type: marker genes of a cell type
Resource: https://portal.brain-map.org/

Up-regulated or higher (42):
ADAM12, ADAMTS5, ADGRA3, BEGAIN, C1QL1, CA8, CDC5L, DOK5, EXTL2, FAM20C, GABRD, GPR176, HPSE2, LINC01619, LOC102724790, LOC102724802, LOC105369208, LOC646762, MAP3K20, MB21D2, METTL8, MME, MTSS2, MYO1B, NACC2,
PCDH8, PLEKHH2, PTHLH, PTPN13, RASSF8, RBM17, RET, RORA-AS1, RYR1, SEC14L1, SLC46A3, SLC7A8, SLITRK5, SRGAP1, TAFA4, TMEM151B, UNC5B

Down-regulated or lower (58):
AGPAT4, LRFN5, GAD2, ATP8A1, KCNT2, LINC00342, ST6GALNAC5, ZSWIM6, CMSS1, CDH10, PLCL2, SNX10, PDE8B, PBX1, TMEM117, PPP1R9A, CHRM3, PTPRR, RPL7, GRIN1, MLXIP, DOK6, NLGN1, STXBP5-AS1, RBFOX3,
CLVS1, SLC44A5, CYRIA, BSDC1, TMEM178A, SLC7A14, TARBP1, RMND5A, CACNB2, SCN3A, NEDD4L, ASIC2, NCAM2, NTM, SLC41A2, KCNB2, PDE4B, FOXP1, PLCB4, GRIN2A, PEX5L, DIP2B, CHSY3, ITSN2, STARD13,
RPL32, RUNDC3B, VSNL1, EVL, MIPOL1, ZNF483, PDE3B, FMNL2

Gene set: Human Inh L1-6 PVALB COL15A1
